Gene group: Cytoplasmic large ribosomal subunit - testis-specific variant (RPL-T)
Species: Drosophila melanogaster
Database: FlyBase gene groups
Identifier: FBgg0002130
Parent terms: subgroup of Cytoplasmic ribosomal subunits (CRP)

Members (51):
RpL10, RpL10Aa, RpL11, RpL12, RpL13, RpL13A, RpL14, RpL15, RpL17, RpL18, RpL18A, RpL19, RpL21, RpL22-like, RpL23, RpL23A, RpL24, RpL24-like, RpL26, RpL27, RpL27A, RpL28, RpL29, RpL3, RpL30,
RpL31, RpL32, RpL34a, RpL34b, RpL35, RpL35A, RpL36, RpL36A, RpL37-2, RpL37A, RpL38, RpL39, RpL4, RpL40, RpL41, RpL5, RpL6, RpL7, RpL7-like, RpL7A, RpL8, RpL9, RpLP0, RpLP0-like, RpLP1,
RpLP2
